Gene set: Non-acquired combined pituitary hormone deficiency-sensorineural hearing loss-spine abnormalities syndrome ORPHA:231720
Species: Homo sapiens
Database: Enrichr library Orphanet Augmented 2021
Set type: genes associated with a disease
Resource: http://www.orphadata.org/

Genes (101):
RAET1K, CDK5R2, ADAM11, NXPH4, AMH, ZIC2, MNX1, HES7, TONSL, CDCA3, CCER2, GALR2, CBX8, MCIDAS, TEX19, ATOH7, EN2, UBE2S, MANEAL, TEDC2, C1QL4, DLX2, CHRNA3, PHF21B, CHRM4,
CABP2, LRIT1, CCNP, DPF1, FOXD4L1, CBX2, MAST1, TOMM40, SMIM45, RTBDN, TERT, INSM2, ARID3C, CAMK2N2, CATSPERQ, GTPBP3, OTP, FOXN4, CELSR3, ODC1, LHX1, MYT1, DISP3, FOXD4, NHLH1,
ACP4, TIMELESS, CDC25A, SPEM2, SAXO5, PRDM12, MYBL2, SKOR1, NEUROG2, SPEM1, PAX2, GPRIN1, CDT1, WDR62, LHX3, QSOX2, KREMEN2, GBX2, P2RX2, GNG13, CSPG5, MCM2, ADM5, CHRNA5, VGF,
NEUROD4, GNAT1, PKMYT1, SYNGR4, FOXO6, CILP2, POU4F3, TMEM145, PIP5KL1, PYY2, MAFA, NEUROG1, MCM7, ONECUT2, DLX4, PRDM13, VSX2, EPHA8, SYCE2, HROB, CATSPERZ, DLL3, GFY, E2F1, RAC3,
EZH2
